Basal keratinocyte, Skin
Homo sapiens, CellMarker 2.0

Papers: Hair-bearing human skin generated entirely from pluripotent stem cells. Nature 2020 (PMID 32494013) | Single cell transcriptomic landscape of diabetic foot ulcers. Nature communications 2022 (PMID 35013299)
Tissue: Skin
Condition: normal

Marker genes (3):
- CXCL14 (C-X-C motif chemokine ligand 14): experiment (PMID 32494013)
- KRT14 (keratin 14): experiment (PMID 35013299)
- KRT5 (keratin 5): experiment (PMID 35013299)
